cellular response to cytokine stimulus
Sus scrofa, Gene Ontology annotations

Any process that results in a change in state or activity of a cell (in terms of movement, secretion, enzyme production, gene expression, etc.) as a result of a cytokine stimulus.

Identifier: GO:0071345
Parent terms: is a response to cytokine
Child terms with annotated genes: cytokine-mediated signaling pathway (295); cellular response to interferon-alpha (6); cellular response to interferon-beta (14); cellular response to interleukin-13 (7); cellular response to macrophage colony-stimulating factor stimulus (5); cellular response to interleukin-3 (2); cellular response to erythropoietin (5); cellular response to stem cell factor stimulus (2); cellular response to type II interferon (30); cellular response to interleukin-1 (36); cellular response to interleukin-11 (1); cellular response to interleukin-12 (6); cellular response to interleukin-15 (7); cellular response to interleukin-18 (5); cellular response to interleukin-2 (7); cellular response to interleukin-4 (12); cellular response to interleukin-6 (19); cellular response to interleukin-9 (6); cellular response to tumor necrosis factor (70); cellular response to type I interferon (39); cellular response to type III interferon (3); cellular response to granulocyte macrophage colony-stimulating factor stimulus (5); cellular response to interleukin-17 (14); cellular response to interleukin-8 (3); cellular response to interleukin-7 (6); cellular response to leukemia inhibitory factor (9); cellular response to chemokine (61)
Aspect: biological process
Further genes annotated only to more specific terms: 368
Evidence codes: IBA biological aspect of ancestor; IEA electronic annotation; ISS sequence or structural similarity

Genes annotated directly (4):
- IFIT3 (interferon induced protein with tetratricopeptide repeats 3): involved in, IBA
- IFIT2 (interferon induced protein with tetratricopeptide repeats 2): involved in, IBA
- IFIT5 (interferon induced protein with tetratricopeptide repeats 5): involved in, IBA
- CXCR4 (C-X-C motif chemokine receptor 4): involved in, ISS; IEA

Genes annotated directly: involved in, IEA (22):
- CCR1 (C-C motif chemokine receptor 1)
- CCR2 (C-C motif chemokine receptor 2)
- CCR3 (C-C motif chemokine receptor 3)
- CCR4 (C-C motif chemokine receptor 4)
- CCR5 (C-C motif chemokine receptor 5)
- CCR8 (C-C motif chemokine receptor 8)
- CSF1R (colony stimulating factor 1 receptor)
- CSF3 (colony stimulating factor 3)
- CX3CR1 (C-X3-C motif chemokine receptor 1)
- FOXH1 (forkhead box H1)
- HAX1 (HCLS1 associated protein X-1)
- HCLS1 (hematopoietic cell-specific Lyn substrate 1)
- LDLRAP1 (low density lipoprotein receptor adaptor protein 1)
- LEF1 (lymphoid enhancer binding factor 1)
- NFAT5 (nuclear factor of activated T cells 5)
- NFKBIA (NFKB inhibitor alpha)
- NFKBIZ (NFKB inhibitor zeta)
- POU4F1 (POU class 4 homeobox 1)
- POU4F2 (POU class 4 homeobox 2)
- RHOA (ras homolog family member A)
- STAT3 (signal transducer and activator of transcription 3)
- TRAF6 (TNF receptor associated factor 6)
